# USP22 (ubiquitin specific peptidase 22)

Organism: Homo sapiens
Source: ChIP-Atlas target genes
Method: ChIP-seq peaks within 5 kb of the transcription start site, averaged over public experiments; at most 1,000 genes are listed

Genes ranked by mean peak score (31):
- MTRNR2L2 (MT-RNR2 like 2 (pseudogene))
- MSH3 (mutS homolog 3)
- DHFR (dihydrofolate reductase)
- MTRNR2L8 (MT-RNR2 like 8 (pseudogene))
- MTRNR2L1 (MT-RNR2 like 1 (pseudogene))
- FRG2C (FSHD region gene 2 family member C)
- FRG2 (FSHD region gene 2)
- DUX4 (double homeobox 4)
- COL23A1 (collagen type XXIII alpha 1 chain)
- CFAP73 (cilia and flagella associated protein 73)
- RPS29 (ribosomal protein S29)
- HSPA5 (heat shock protein family A (Hsp70) member 5)
- USP17L5 (ubiquitin specific peptidase 17 like family member 5)
- USP17L30 (ubiquitin specific peptidase 17 like family member 30)
- USP17L29 (ubiquitin specific peptidase 17 like family member 29)
- USP17L28 (ubiquitin specific peptidase 17 like family member 28)
- USP17L27 (ubiquitin specific peptidase 17 like family member 27)
- USP17L26 (ubiquitin specific peptidase 17 like family member 26)
- USP17L25 (ubiquitin specific peptidase 17 like family member 25)
- USP17L24 (ubiquitin specific peptidase 17 like family member 24)
- SNX16 (sorting nexin 16)
- KMT2A (lysine methyltransferase 2A)
- PTPRF (protein tyrosine phosphatase receptor type F)
- PDIA4 (protein disulfide isomerase family A member 4)
- GPR137 (G protein-coupled receptor 137)
- BAD (BCL2 associated agonist of cell death)
- RUFY1 (RUN and FYVE domain containing 1)
- GSTA4 (glutathione S-transferase alpha 4)
- PDIA6 (protein disulfide isomerase family A member 6)
- GBA1 (glucosylceramidase beta 1)
- MANF (mesencephalic astrocyte derived neurotrophic factor)
